Hydroflumethiazide Action Pathway
Rattus norvegicus, PathWhiz, Enrichment Map gene sets

Identifier: PW000335
Note: members projected from human orthologs

Genes (29):
- Slc14a2 (solute carrier family 14 member 2)
- Atp1a2 (ATPase Na+/K+ transporting subunit alpha 2)
- Slc12a3 (solute carrier family 12 member 3)
- Atp1b2 (ATPase Na+/K+ transporting subunit beta 2)
- Fxyd2 (FXYD domain-containing ion transport regulator 2)
- Slc12a1 (solute carrier family 12 member 1)
- Nr3c2 (nuclear receptor subfamily 3, group C, member 2)
- Slc38a4 (solute carrier family 38, member 4)
- Slc1a1 (solute carrier family 1 member 1)
- Slc22a6 (solute carrier family 22 member 6)
- Atp1a4 (ATPase Na+/K+ transporting subunit alpha 4)
- Slc7a8 (solute carrier family 7 member 8)
- Scnn1g (sodium channel epithelial 1 subunit gamma)
- Scnn1a (sodium channel epithelial 1 subunit alpha)
- Slc3a1 (solute carrier family 3 member 1)
- Slc7a6 (solute carrier family 7 member 6)
- Slc7a7 (solute carrier family 7 member 7)
- Atp1a3 (ATPase Na+/K+ transporting subunit alpha 3)
- Slc7a5 (solute carrier family 7 member 5)
- Clcnkb (chloride voltage-gated channel Kb)
- Slc3a2 (solute carrier family 3 member 2)
- Atp1a1 (ATPase Na+/K+ transporting subunit alpha 1)
- Slc7a9 (solute carrier family 7 member 9)
- Slc12a6 (solute carrier family 12, member 6)
- Atp1b3 (ATPase Na+/K+ transporting subunit beta 3)
- Slc22a2 (solute carrier family 22 member 2)
- Atp1b1 (ATPase Na+/K+ transporting subunit beta 1)
- Slc6a20a (solute carrier family 6 member 20a)
- Scnn1b (sodium channel epithelial 1 subunit beta)
